Regulator (lncRNA or gene): RBAT1 (E2F3 intronic transcript 1)
Species: Homo sapiens
Database: LncTarD

Positively regulated targets (1):
- E2F3 (E2F transcription factor 3): Retinoblastoma, cell proliferation(+);tumorigenesis(+); Urinary bladder cancer, cell proliferation(+);tumorigenesis(+); PMID 32669100
